# organic acid transmembrane transporter activity

Organism: Homo sapiens
Source: Harmonizome dataset GO Molecular Function Annotations
Set type: molecular function
Association: gene-molecular function associations from curated gene annotations
Measurement: association by literature curation

Catalysis of the transfer of organic acids, any acidic compound containing carbon in covalent linkage, from one side of the membrane to the other. (Gene Ontology, GO_0005342)

Genes (113):
ABCB11, AKR1C4, AQP9, CTNS, MPC1, MPC2, OCA2, PDPN, PEX3, SERINC1, SERINC2, SERINC3, SERINC5, SFXN5, SLC10A1, SLC10A2, SLC10A3, SLC10A4, SLC10A5, SLC10A6, SLC13A2, SLC13A3, SLC13A5, SLC15A4, SLC16A1,
SLC16A11, SLC16A12, SLC16A13, SLC16A14, SLC16A2, SLC16A3, SLC16A4, SLC16A5, SLC16A6, SLC16A7, SLC16A8, SLC16A9, SLC17A3, SLC17A5, SLC17A6, SLC17A7, SLC17A8, SLC1A1, SLC1A2, SLC1A3, SLC1A4, SLC1A5, SLC1A6, SLC1A7, SLC22A12,
SLC22A16, SLC22A4, SLC22A5, SLC23A1, SLC23A2, SLC25A1, SLC25A10, SLC25A11, SLC25A12, SLC25A13, SLC25A15, SLC25A22, SLC26A1, SLC26A6, SLC26A7, SLC26A8, SLC32A1, SLC36A1, SLC36A2, SLC36A3, SLC36A4, SLC38A1, SLC38A10, SLC38A11, SLC38A2,
SLC38A3, SLC38A4, SLC38A5, SLC38A6, SLC38A7, SLC38A8, SLC38A9, SLC3A1, SLC3A2, SLC43A1, SLC43A2, SLC66A1, SLC6A1, SLC6A11, SLC6A12, SLC6A13, SLC6A14, SLC6A15, SLC6A19, SLC6A20, SLC6A5, SLC6A6, SLC6A8, SLC6A9, SLC7A1,
SLC7A10, SLC7A11, SLC7A13, SLC7A14, SLC7A2, SLC7A3, SLC7A4, SLC7A5, SLC7A6, SLC7A7, SLC7A8, SLC7A9, SLCO2A1

Link: http://amigo.geneontology.org/amigo/term/GO:0005342
